microRNA set: KHDRBS3
Species: Homo sapiens
Database: miEAA, miRTarBase mature

microRNAs (2):
hsa-miR-192-5p, hsa-miR-215-5p
